positive regulation of DNA-templated transcription
Danio rerio, Gene Ontology annotations

Any process that activates or increases the frequency, rate or extent of cellular DNA-templated transcription.

Identifier: GO:0045893
Synonyms: positive regulation of cellular transcription, DNA-dependent; positive regulation of transcription, DNA-dependent; positive regulation of transcription, DNA-templated; up regulation of transcription, DNA-dependent; up-regulation of transcription, DNA-dependent; upregulation of transcription, DNA-dependent
Parent terms: is a regulation of DNA-templated transcription; is a positive regulation of RNA biosynthetic process
Regulates: positively regulates DNA-templated transcription
Child terms with annotated genes: positive regulation of DNA-templated transcription, elongation (12); positive regulation of transcription by RNA polymerase I (8); positive regulation of transcription by RNA polymerase II (300); positive regulation of transcription by RNA polymerase III (3); positive regulation of miRNA transcription (2); positive regulation of mitochondrial transcription (1); positive regulation of DNA-templated transcription initiation (4)
Aspect: biological process
Evidence codes: IBA biological aspect of ancestor; IDA direct assay; IEA electronic annotation; IGI genetic interaction; IMP mutant phenotype; IPI physical interaction; ISS sequence or structural similarity; NAS non-traceable author statement

Genes annotated directly (44):
- ilf2 (interleukin enhancer binding factor 2): involved in, ISS; IBA
- bmal1a (basic helix-loop-helix ARNT like 1a): acts upstream of or within, IGI with clocka PMID:15591021; IMP PMID:15591021
- mafga (MAF bZIP transcription factor G a): acts upstream of or within, IGI with nfe2l2a PMID:15207702
- tp53 (tumor protein p53): acts upstream of or within, IDA PMID:12015968; IMP PMID:20075382
- thraa (thyroid hormone receptor alpha a): involved in, IDA PMID:9447705
- eny2 (ENY2 transcription and export complex 2 subunit): involved in, IEA; ISS
- ascl1a (achaete-scute family bHLH transcription factor 1a): acts upstream of or within, IDA PMID:23000964
- usp16 (ubiquitin specific peptidase 16): involved in, ISS; IBA; IEA
- foxn4 (forkhead box N4): acts upstream of or within, IDA PMID:18347092
- ptf1a (pancreas associated transcription factor 1a): acts upstream of or within, IGI with ppdpfa PMID:19067490 | involved in, ISS
- sox2 (SRY-box transcription factor 2): acts upstream of or within, IDA PMID:16408288
- cnbpa (CCHC-type zinc finger, nucleic acid binding protein a): acts upstream of or within, IMP PMID:23667590
- smad5 (SMAD family member 5): acts upstream of or within, IDA PMID:24488494
- phf8 (PHD finger protein 8): involved in, IMP PMID:20622853; ISS; IEA
- sox1a (SRY-box transcription factor 1a): acts upstream of or within, IDA PMID:16408288
- irak4 (interleukin 1 receptor associated kinase 4): acts upstream of or within, IDA PMID:15829296
- sox1b (SRY-box transcription factor 1b): acts upstream of or within, IDA PMID:16408288
- med12 (mediator complex subunit 12): acts upstream of or within, IGI with her5, ZFIN:ZDB-MRPHLNO-080819-1 PMID:18394596
- ruvbl1 (RuvB-like AAA ATPase 1): involved in, NAS PMID:12464178
- etv4 (ETS variant transcription factor 4): involved in, IDA PMID:9671318; IEA
- arnt (aryl hydrocarbon receptor nuclear translocator): acts upstream of or within, IPI with UniProtKB:Q64FF8, ahr2 PMID:16306231 | involved in, IEA
- setd3 (SET domain containing 3, actin histidine methyltransferase): involved in, IDA PMID:21307598
- sox19b (SRY-box transcription factor 19b): acts upstream of or within, IDA PMID:16408288
- traf6 (TNF receptor-associated factor 6): acts upstream of or within, IDA PMID:15829296
- runx2b (RUNX family transcription factor 2b): acts upstream of or within, IDA PMID:16007341; IDA PMID:18246063
- clocka (clock circadian regulator a): acts upstream of or within, IGI with bmal1a PMID:15591021; IMP PMID:15591021; IMP PMID:18800057
- nkx2.2a (NK2 homeobox 2a): involved in, IDA PMID:19759004
- rxrga (retinoid x receptor, gamma a): involved in, IDA PMID:7565671
- tefa (TEF transcription factor, PAR bZIP family member a): acts upstream of or within, IMP PMID:20830285
- tbx5a (T-box transcription factor 5a): acts upstream of or within, IDA PMID:18347092; IMP PMID:18407257 | involved in, IEA
- pou5f3 (POU domain, class 5, transcription factor 3): acts upstream of or within, IGI with sox32 PMID:14723850
- pitx3 (paired-like homeodomain 3): acts upstream of or within, IMP PMID:16963235
- trpv6 (transient receptor potential cation channel, subfamily V, member 6): acts upstream of or within, IGI with stc1l, ZFIN:ZDB-MRPHLNO-090924-2 PMID:19073903
- sox3 (SRY-box transcription factor 3): acts upstream of or within, IDA PMID:16408288
- atxn7l3a (ataxin 7 like 3a): involved in, ISS; IBA; IEA
- arnt2 (aryl hydrocarbon receptor nuclear translocator 2): acts upstream of or within, IPI with arnt2, ahr2 PMID:16306231 | involved in, IEA
- bcl10 (BCL10 immune signaling adaptor): acts upstream of or within, IDA PMID:25849213
- rela (RELA proto-oncogene, NF-kB subunit a): acts upstream of or within, IMP (part of defense response to virus) PMID:32321758
- fli1 (Fli-1 proto-oncogene, ETS transcription factor): acts upstream of or within, IMP PMID:15893977
- wnt4 (wingless-type MMTV integration site family, member 4): acts upstream of or within, IPI with eaf1 PMID:20161747; IPI with eaf2 PMID:20161747
- atxn7l3b (ataxin 7 like 3b): involved in, IBA; IEA
- znf143b (zinc finger protein 143b): acts upstream of or within, IDA PMID:22268977
- sox19a (SRY-box transcription factor 19a): acts upstream of or within, IDA PMID:16408288
- mafk (MAF bZIP transcription factor K): acts upstream of or within, IGI with nfe2l2a PMID:15207702

Genes annotated directly: involved in, IEA (142):
phf2 mazb tbr1a nfixb arglu1a klf7a si:dkey-7l6.3 si:dkey-1b17.5 arglu1b hcfc2 zgc:172128 yaf2 bmp7b tada3l sertad3 tbx3a znf1181 cnot9 prkcbb kat8 nfic jmy ncoa6 zfhx3b tbx2a
si:dkey-14d8.1 tbx19 mta2 si:ch211-117k10.3 msl1b tbx1 si:dkeyp-2e4.7 hcfc1b si:dkey-77f5.8 zgc:162936 cbfb ncoa4 net1 znf410 si:dkey-1b17.4 smarcb1a foxk2a tbxtb tbx3b tbx16l tada2a hnf4a runx3 eomesa mef2cb
taf9 zfhx4 supt3h zgc:162958 zfhx3a elf1 arid5b znf990 tbx22 si:dkeyp-53d3.5 si:ch211-241b2.4 mef2ca mta1 znf1167 hnf4g tada1 si:ch1073-398c20.3 znf770 mef2ab tbx18 med20 elf2b mgab zgc:174263 chd8
etv5a bcl9 taf6l znf1035 ebf1a si:ch211-191d2.2 runx1 etv5b tbx2b tle3a tbx6 tdrd3 rnf10 si:dkeyp-2e4.5 ncoa7a zgc:174564 tbx15 hnf1bb si:cabz01021426.2 pygo2 mef2aa si:cabz01021428.1 kat5b tbx4 rrp1
zgc:171901 hmbox1b gpbp1l1 si:ch211-15d5.11 si:ch73-40a17.4 hnf1ba tbx20 med27 mgmt maza mgaa med6 zgc:113343 si:dkeyp-2e4.3 tbx21 stat3 cdca4 tbxta msl1a nfia rybpa vezf1a rybpb churc1 si:dkeyp-2e4.2
zgc:162962 mef2b foxk2b si:dkey-20i20.2 ezh2 ccdc124 phip wu:fi42h12 irf7 sertad2a sra1 hmbox1a nfixa klf2a tada2b ebf3a carm1

Genes annotated directly: involved in, ISS (15):
- alx1 (ALX homeobox 1)
- crebl2 (cAMP responsive element binding protein like 2)
- dnajc2 (DnaJ heat shock protein family (Hsp40) member C2)
- egr1 (early growth response 1)
- kat2a (lysine acetyltransferase 2A)
- kdm8 (lysine demethylase 8)
- lhx1a (LIM homeobox 1a)
- mad2l2 (mitotic arrest deficient 2 like 2)
- npas4a (neuronal PAS domain protein 4a)
- pithd1 (PITH (C-terminal proteasome-interacting domain of thioredoxin-like) domain containing 1)
- prdm10 (PR domain containing 10)
- rfx6 (regulatory factor X, 6)
- waca (WW domain containing adaptor with coiled-coil a)
- wnt11f2 (wnt 11, family member 2)
- znf711 (ZFX family zinc finger ZNF711)

Genes annotated directly: involved in, IBA (31):
ankrd49, arid1aa, arid1ab, arid1b, bicra, bicral, dyrk1ab, dyrk1b, edrf1, gpatch3, kmt2a, kmt2bb, lbhl, med30, mllt11, mllt1a, mllt1b, mllt3, msantd1, myrf, myrfl, setd7, sfr1, si:ch1073-303d10.1, si:ch211-260e23.9,
si:ch211-59o9.10, smarcc1a, smarcc2, tp53inp2b, trip4, wbp2

Further genes annotated to more specific terms (279):
abraa, actr2a, actr2b, akirin2, alx4a, asb11, ascl1b, asxl2, atf4a, atf5b, atmin, atoh1a, atoh1c, atoh7, atoh8, atxn7, bcl11ba, bcl11bb, bcl9l, bdp1, bhlhe22, bmal1b, bptf, brd4, calcoco1a,
casz1, ccnk, ccnt1, ccnt2a, cdc73, cdk12, cdk13, cdk9, chuk, ciita, crebbpa, crebbpb, crtc1a, crtc2, crtc3, ctnnb1, dcaf6, dhx33, dhx9, dlx1a, e2f7, e2f8, e4f1, ebf1b, ehf,
elf3, ell2, ep300a, ep300b, fgf1a, foxh1, gabpb2a, gal, gata1b, gata2a, gata2b, gata3, gdnfa, gli1, gmeb1, gmeb2, gper1, grhl2a, gtf2f1, heatr1, hlfb, hnrnpua, hnrnpub, hoxa4a, hoxb4a,
hoxc4a, hoxd4a, ice2, ikbkb, irf3, irf4a, irf4b, irf4l, irf5, irf6, irf9, isl1a, isl2a, isl2b, jund, jupa, jupb, kansl3, kat2b, kdm1a, kmt2ca, kmt2cb, kmt2d, larp7, ldb1a,
ldb2a, lmo1, lmo2, lmo3, lmo4la, lmo4lb, lpin1b, lpin2, lrp5, maml1, maml2, maml3, max, med1, med13a, med16, med18, med19a, med19b, med1l, med24, med25, meis2a, meox1, meox2a,
meox2b, mepcea, mical2b, mixl1, mlx, mrtfaa, mrtfab, mrtfba, mrtfbb, mtf1, myb, mybl1, mybl2a, mycb, myocd, myod1, mysm1, ncoa1, ncoa2, ncoa3, ndp, neurod1, neurod2, neurod4, neurod6a,
neurod6b, neurog1, nfat5b, nfatc2a, nfatc2b, nfatc2ip, nfyba, nkrf, nol11, npm1a, npm1b, nr1d1, nr1d4a, nr1h3, nr1h5, nr2e3, olig1, pax6b, paxbp1, pbx1b, pbx2, pbx3a, phox2a, pparaa, pparda,
ppargc1b, pprc1, prdm16, prox1a, ptmaa, ptmab, purbb, raraa, rarab, rarga, rargb, rasl11a, rax, rbmx, rbpjl, rnf220b, rreb1a, rreb1b, rtraf, rx1, rx2, rxraa, rxrab, rxrba, rxrbb,
rxrgb, sall1a, sall1b, sall3a, sall3b, si:cabz01069015.1, si:ch211-165g14.1, si:ch211-222l21.1, si:ch73-299h12.8, si:ch73-61d6.3, si:dkey-29b11.3, si:dkey-93h22.8, si:dkey-94l16.4, si:dkeyp-69b9.3, sirt2, smad2, smarca1, smarca5, smarcad1a, smarcad1b, sox14, sox18, sox21a, sox21b, sp7,
spx, srfa, ssbp2a, ssbp2b, ssbp3a, ssbp4, stat5a, stat6, sub1b, supt5h, taf3, tbl1xr1a, tbl1xr1b, tcf21, tead3a, tefm, tet3, tfap2a, tfap2d, tfap2e, tfcp2, tfcp2l1, thrap3a, thrb, top2a,
top2b, tp53bp1, ubp1, ubtf, usf1, usf2, utp15, vdra, vdrb, wdr75, wdr82, yap1, zbtb16b, zbtb48, zc4h2, zfpm2a, zgc:110158, zgc:112982, zgc:162472, zgc:171506, zgc:174310, zmiz1a, zmiz2, znf219, znf276,
znf296, znf423, znf628, znf750
